# EGAD pathway

Organism: Aspergillus nidulans FGSC A4
Source: Gene Ontology annotations
Aspect: biological process
Evidence codes: IBA biological aspect of ancestor

The protein catabolic pathway which selectively extracts ER-resident membrane proteins exported to the Golgi and endosomes for degradation by cytosolic proteasomes. It begins with phosphorylation of the ER-resident membrane protein, which triggers export of the protein from the ER to the Golgi and endosomes, followed by polyubiquitination by the Dsc E3 ubiquitin ligase complex and extraction of the ubiquitinated target, and ends with proteasomal degradation.

Genes annotated directly (1):
- ANIA_10241 (DSC3 family protein): involved in, IBA

Identifier: GO:0140624
Parent terms: is a proteasomal protein catabolic process
